Organism: Homo sapiens
Source: Enrichr library CellMarker Augmented 2021
Set type: marker genes of a cell type
Resource: http://biocc.hrbmu.edu.cn/CellMarker/

Genes (92):
- GATA1 (GATA binding protein 1)
- PROK2 (prokineticin 2)
- ALAS2 (5'-aminolevulinate synthase 2)
- MEFV (MEFV innate immunity regulator, pyrin)
- ALOX12 (arachidonate 12-lipoxygenase, 12S type)
- TUBB1 (tubulin beta 1 class VI)
- FAM117A (family with sequence similarity 117 member A)
- GP9 (glycoprotein IX platelet)
- GP5 (glycoprotein V platelet)
- CLC (Charcot-Leyden crystal galectin)
- HBG2 (hemoglobin subunit gamma 2)
- PTCRA (pre T cell antigen receptor alpha)
- ACRBP (acrosin binding protein)
- SCGB1C1 (secretoglobin family 1C member 1)
- RASGRP4 (RAS guanyl releasing protein 4)
- CLEC1B (C-type lectin domain family 1 member B)
- DEFA3 (defensin alpha 3)
- MS4A3 (membrane spanning 4-domains A3)
- TSPAN32 (tetraspanin 32)
- SCGB1C2 (secretoglobin family 1C member 2)
- DEFA1 (defensin alpha 1)
- LGALS12 (galectin 12)
- LY6G6F (lymphocyte antigen 6 family member G6F)
- ARHGAP45 (Rho GTPase activating protein 45)
- DDX11L9 (DEAD/H-box helicase 11 like 9 (pseudogene))
- PF4 (platelet factor 4)
- HBM (hemoglobin subunit mu)
- SLFN14 (schlafen family member 14)
- GP1BA (glycoprotein Ib platelet subunit alpha)
- NLRP12 (NLR family pyrin domain containing 12)
- AQP10 (aquaporin 10)
- CD37 (CD37 molecule)
- GFI1B (growth factor independent 1B transcriptional repressor)
- C19orf38 (chromosome 19 open reading frame 38)
- LILRA1 (leukocyte immunoglobulin like receptor A1)
- PPBP (pro-platelet basic protein)
- CMTM5 (CKLF like MARVEL transmembrane domain containing 5)
- CABP5 (calcium binding protein 5)
- LY6G6E (lymphocyte antigen 6 family member G6E (pseudogene))
- MPL (MPL proto-oncogene, thrombopoietin receptor)
- RUFY1 (RUN and FYVE domain containing 1)
- KLF1 (KLF transcription factor 1)
- AHSP (alpha hemoglobin stabilizing protein)
- DOK3 (docking protein 3)
- GP6 (glycoprotein VI platelet)
- LYL1 (LYL1 basic helix-loop-helix family member)
- GRK6 (G protein-coupled receptor kinase 6)
- BEND2 (BEN domain containing 2)
- DYTN (dystrotelin)
- HBQ1 (hemoglobin subunit theta 1)
- NRGN (neurogranin)
- ITGA2B (integrin subunit alpha 2b)
- OR2W3 (olfactory receptor family 2 subfamily W member 3)
- C11orf21 (chromosome 11 open reading frame 21)
- HEMGN (hemogen)
- ARRB2 (arrestin beta 2)
- CMTM2 (CKLF like MARVEL transmembrane domain containing 2)
- PF4V1 (platelet factor 4 variant 1)
- MMP25 (matrix metallopeptidase 25)
- SLC4A1 (solute carrier family 4 member 1 (Diego blood group))
- NT5M (5',3'-nucleotidase, mitochondrial)
- R3HDM4 (R3H domain containing 4)
- CFP (complement factor properdin)
- DDX11L10 (DEAD/H-box helicase 11 like 10 (pseudogene))
- PADI4 (peptidyl arginine deiminase 4)
- CXCR2P1 (C-X-C motif chemokine receptor 2 pseudogene 1)
- TREML2 (triggering receptor expressed on myeloid cells like 2)
- NFE2 (nuclear factor, erythroid 2)
- RGS18 (regulator of G protein signaling 18)
- PRAM1 (PML-RARA regulated adaptor molecule 1)
- EPB42 (erythrocyte membrane protein band 4.2)
- PCP2 (Purkinje cell protein 2)
- DEFA4 (defensin alpha 4)
- CTSW (cathepsin W)
- P2RX1 (purinergic receptor P2X 1)
- RAB44 (RAB44, member RAS oncogene family)
- TRIM58 (tripartite motif containing 58)
- MFSD2B (MFSD2 lysolipid transporter B, sphingolipid)
- MAP4K2 (mitogen-activated protein kinase kinase kinase kinase 2)
- PHOSPHO1 (phosphoethanolamine/phosphocholine phosphatase 1)
- ADGRE3 (adhesion G protein-coupled receptor E3)
- FCHO1 (FCH and mu domain containing endocytic adaptor 1)
- FCN1 (ficolin 1)
- HBD (hemoglobin subunit delta)
- TREML3P (triggering receptor expressed on myeloid cells like 3, pseudogene)
- TMEM91 (transmembrane protein 91)
- FAM157A (family with sequence similarity 157 member A)
- TREML1 (triggering receptor expressed on myeloid cells like 1)
- TRPC2 (transient receptor potential cation channel subfamily C member 2 (pseudogene))
- PGLYRP1 (peptidoglycan recognition protein 1)
- MCEMP1 (mast cell expressed membrane protein 1)
- RASGRP2 (RAS guanyl releasing protein 2)

Set: Myeloid cell:Blood
